Exine
Homo sapiens, Harmonizome dataset COMPARTMENTS Text-mining Protein Localization Evidence Scores 2025

The outer layer of the pollen grain wall which is composed primarily of sporopollenin. (Gene Ontology, GO_0043668)

Link: http://amigo.geneontology.org/amigo/term/GO:0043668
Set type: cellular component
Association: protein-cellular component associations from automated text-mining of biomedical literature
Measurement: association by text-mining

Genes (826):
TECTA TECTB NOMO3 NOMO2 NOMO1 COL11A2 COCH OTOA TMPRSS3 OTOG CEACAM16 MYB TNFRSF10B KCNQ4 MYO15A GJB2 SLC26A4 LAX1 STRC TMC1 WFS1 OTOF LOXHD1 CDH23 EYA4
MYO7A POU3F4 TMPRSS4 MYO6 GRXCR1 ZAN TMIE MYO3A GUSB CCDC50 PCDH15 TNXB MXD3 GPSM2 B3GALT4 GIPC3 CRYM CA8 OTOGL SYCP2 POU4F3 GJB3 ILDR1 LHFPL5 WHRN
KMT2D USH1C TRIOBP TEX2 ADGRV1 FA2H GJB6 PDCL OSCP1 UGP2 USH2A PJVK API5 TPRN CLDN14 ACTG1 NHS MYO1A CYP4A22 MBL2 LYVE1 SERINC3 PIN4 USH1G ESPN
EYA1 BCKDHA SEC31B MATK KDM6A SMPX GSDME TBC1D24 MEPE PRPS1L1 ZNF346 AASDH MYH9 FIZ1 CLRN1 LSM4 ZNF521 PNKD ACSL1 THOC6 KLHL28 SLC26A5 BSND PTCH1 EDDM3A
GRHL2 CHST14 PTCH2 PRSS36 MARVELD2 SNX1 VWA5B2 DIAPH1 PIP4K2A MSRB3 NAA10 TERF1 KDELR1 CALM3 PDZD7 RPS16 ESRRB CYP4A11 TADA2B COX11 ASXL3 SERPINB6 CIB2 ESF1 CALML4
CALML6 CALML5 CALML3 PMS1 ANKZF1 RCC1L B3GALNT1 ADCY10 AMY2B H2BC21 TNN FBF1 ALG11 AMY1B AMY2A DNAJC22 CHD7 MED25 PFN4 PFN3 LGALS4 SKP1 PFN1 URB1 PXDNL
ABCG1 NID1 BRMS1L ACSL6 ATP6V1B1 PXDN TMEM185A SPECC1L ANKRD49 BTBD2 OPN1LW CREBBP HSPB6 NAAA AGO1 CYP51A1 OIT3 MISP LOC102724560 PEG10 BCL2L13 PHGDH EMC10 PRH1 EFNA2
TUB SCAMP3 VWF ANKRD11 LGALS1 PRH2 PPIG TBL1XR1 FAR2 ARMC1 MAPK6 MPLKIP TXK PAX3 WDR13 DENND2B COL4A5 ARPC5 TJP2 TRIM8 SLC17A8 FARSA ABCB4 RWDD3 FREM3
YY2 BEX5 XKR6 KCNE1 TADA2A CMKLR2 IMP4 HBS1L MITF AGL NAA15 GLYATL1 PSMD5 ZP2 TTC5 GOLPH3 CCNL2 EP300 DSPP IGFBP2 SERP2 TULP4 TXNDC11 CBARP HNRNPH1
TIMM8A ALPK3 UMOD HSPA4 KAT2A NARS2 MYC P2RX2 PPP2R1A VTA1 TRIM25 TRAPPC1 RCC1 DCHS2 H2AC25 RSRC1 TOB1 EXOC7 OXSM H3C7 PPP3R2 GLRX ARL2 DSEL PTBP1
HPN REC8 ACSL4 PDZD11 NAA50 SFRP4 MECR SLC48A1 UROD H2AC20 SMARCE1 H2AC19 ANAPC11 GAPDH PYDC1 FOXI1 CUL1 GALNS ALX1 SPOCK2 PRDM16 CYB5B MRAP SLF1 PREB
EXOC4 SAR1A VPS45 NIPBL EFNA5 CHORDC1 EPHB2 DET1 CYB5A HYPK LINS1 TBL1X ATP6V0A2 H3-3B RTN4R CATSPER2 CPB1 TSPEAR ACTR3 PGM1 ZKSCAN7 COL11A1 PRSS37 PIKFYVE TMPRSS13
ARPC3 HDAC8 MBD5 GJA1 CLDN34 H3-7 HTATIP2 H3C13 H3-5 ST14 H3-4 GINS1 SMC1A SMAD9 B3GAT2 H1-1 KCNQ1 SPO11 SMARCA4 XRCC3 SEC24A MRPS34 ZNF517 YARS1 MAF
SIX1 CANX ABCB1 SF3B2 COL2A1 CHPT1 HNRNPU PLEK CILK1 DIABLO EPHA3 RPL32 SP100 ZNF148 MVB12A DSE DAZ3 KRTAP1-3 CD1B CDIPT HGS UGT3A2 RPS21 TXN2 ATP2B4
GPR12 DICER1 ORC6 MSANTD2 TOR1A CPB2 CCZ1B UGT3A1 EFNA1 PPP6C EEF1A2 EEF2 HM13 SRCAP DMXL2 MYLK ARID1B ACSL5 UGT2B17 SMARCA2 SOX10 PRSS41 EEF1A1 INS SLC6A15
MMP11 UCN DAZ2 SLC4A11 GINS2 DIP2C FAM174C SLC29A3 CHD3 SNED1 GPAT2 ADM5 PLEK2 CCNB1IP1 NR6A1 STK25 UBA52 SEC23A ACTR3C EXOC1 DCDC2 SULT1C3 GIPC1 EFNB1 PDIA2
UGT2B11 ALDH18A1 FMR1 RNLS TIMP1 IL17RD HGSNAT UGT2B28 FEZ2 MAPK4 COL9A1 MLEC ATP8B3 UGT2A3 ZNF778 UGT2B10 RBM8A SEC24B UGT2A2 NR3C2 COL4A6 AGBL1 SEC13 SETD1A UGT1A5
MOSPD3 WDCP SLC6A7 TMEM11 RBX1 FAM9A SULT1B1 JAM3 ABO PRLH TYRP1 SULT1C4 UBE4A GJB4 CYTH1 SCARF2 FGFR3 AIFM1 ACTR3B COL6A5 EEA1 ARF5 EXOC3 PRODH ZP3
R3HCC1L GDPGP1 UGT2B4 UGT1A3 PLG ABHD12 KAT2B RAD21 PDS5A ADGRL2 GGPS1 AGO4 UGT2B15 DHX8 KLF6 RPF1 PIK3C3 GNPDA1 WEE1 MSH4 TAAR6 HFM1 COL7A1 SRRT C6orf89
SEM1 JMY TUBE1 ZMIZ1 BICRA ANKRD13C CEMIP CEP152 EFNA4 VCX3B SEC16A ATF7IP ACOX1 XYLT2 ALMS1 HSD17B4 EXOC5 SMARCB1 POTEF H2BK1 CLCN1 AASS CD1E H2BW2 H2BC12L
H2BW1 ACSL3 GABARAP H2BC13 PPP2CA SP3 H2BC18 H2BC26 H2BC17 MEAF6 H2BC9 H2BC14 MRPL58 UGT1A9 LARS2 OMD SMC3 CENPA JRKL H2BC15 HSP90AB1 KCNJ10 H2BC3 H2BC11 IMPDH1
MCPH1 H4C7 ATP8B1 AATF H2BC12 APPL2 EXOC8 COL9A3 USO1 SHROOM3 ZMYND19 HSP90AA1 H2BC4 H2BC1 MECP2 H2BC5 LRRC14 EMP2 HARS1 CHAD AGFG1 UGT2B7 ANTXR2 CTSC FOXC1
H4C15 SNRK KIAA1549L DNAJB1 HACD2 RDX SLC25A22 NR1H3 BRD1 H1-2 GJA3 UPB1 SPPL2A EBF4 SLC39A13 NELFCD CCDC80 ABCB5 SLC31A1 DGKE ALG3 ARHGDIA CPAP PCNT MTR
SGSH TMPRSS12 PIGL CLPP IDI2 EARS2 PMS2 EBF1 JHY PRPF8 HSPB3 HIRA MCM8 LAMC3 BSX GP2 GAMT PHYH EXOC2 TPGS1 EXOC6 FBXL15 KITLG UBE4B CRIM1
IL4I1 EDF1 STIL CLEC7A SRSF1 DCN NFU1 RIMS2 MAT1A IL17C ABCA9 B3GALT6 DNAJB4 KIN PLEKHG3 ZNF787 LRRC24 MYO3B SESN3 BARX2 COQ8B GORAB GPAM DSG1 NAGLU
COBL ZNF596 ALG14 FMN1 KARS1 NT5C THSD7A PAX7 TMEM86A MTA3 SMARCD1 PTH2R MEP1B NCAPD3 EFNA3 COL4A3 RIC1 USP2 NSMCE2 RPS6KB2 FAM9B USP9X ADH1A MBOAT2 CD1C
EBF3 SPINK1 KIF5B ZP4 VCX2 ARID3A TTC8 CFB SLC44A4 DNMT1 SCAF1 DAZ4 DSC3 OVCH2 HYCC2 ERN2 PHKB SLC35A2 CYCS HNRNPR HOMER2 HBB ZNF318 KMT2A INPP5A
TUT1 PKLR FCF1 ITSN2 PARP2 CAGE1 ARID2 JUN CKAP2 NDP TMEM233 ICE2 RAD51 DNAH8 RBMS2 ODAM SLC9A2 MYH3 FAM110C ANXA2 WHAMM PRSS21 NPTN CUL3 TFAP2A
BDNF HSPA8 PCSK4 FRK KLHL40 WFDC12 AFF2 CDC23 SLC8A3 LLGL1 PRSS33 ABCC1 ERN1 TAC1 IGF1 NR3C1 CWF19L1 SFMBT1 PIK3CG MARK4 AMIGO1 GATD3 SOX11 PITX2 MED16
ATP1A3 ORAI1 ACACA TNF PRL HGFAC CALR ENO2 ALG12 NMNAT1 BRK1 ABHD5 KCNQ5 ACP7 PTPRU AKT1 INPP1 PRPF19 MASP1 TNFRSF6B PHKA2 ELOVL4 MON2 SLC4A1 OTOS
ARID1A DPRX GPR162 SAR1B CIRBP UGT1A7 DPM2 UGT1A8 GSN UGT1A10 CKB ATP12A GLS2 ATP4A PTPRE MTURN GMPPB CKM PRKCG EPS8 RAB5A CRY1 USP1 IWS1 ERI2
UGT1A4 ATOH1 ZNF260 CASR SNAP25 HPGDS FSCN1 IDI1 UGT1A1 SLC50A1 PIK3CA PIK3C2A RHOA TMEM132E NEB PPA1 MMUT CISD2 GADD45G ARF4 UBOX5 HNRNPK AP4E1 PAX6 ATP7A
ARSL AASDHPPT DNTT ABR RAB8A SERINC1 IL6 RPL22 GRXCR2 POLG2 VEZT SMARCC2 F2RL1 NID2 GCNT2 TMBIM4 UGT1A6 SRSF11 CLCN3 TTC3 MKRN3 PLCE1 TBCE NFATC2IP PIGT
B4GALT7
